Set: RPB5
Organism: Saccharomyces cerevisiae
Source: YeastEnrichr library PPI Hubs BioGRID 2018
Set type: interaction partners of the named gene

Genes (88):
ASR1, BUD27, CDC14, CDC73, CMR1, CRM1, CUZ1, DHH1, DSN1, DST1, ELP2, ERG13, ERG5, GAR1, GCN2, GIS2, HHF1, HHF2, HHT1, HTA1, HTA2, HTB1, HTB2, IFH1, IML1,
IWR1, KSP1, NAB2, NHP6A, NPA3, NPL3, NRD1, ORC1, RBS1, RET1, RGR1, RPA12, RPA135, RPA14, RPA190, RPA34, RPA43, RPA49, RPB10, RPB11, RPB2, RPB3, RPB4, RPB5, RPB7,
RPB8, RPB9, RPC17, RPC19, RPC25, RPC34, RPC40, RPC53, RPC82, RPN11, RPO21, RPO26, RPO31, RSC4, RSP5, RTR1, RVB1, SBP1, SET2, SLF1, SPB4, SPN1, SPT16, SPT4, SPT5,
SPT7, SRB4, SRB5, SRO9, STE20, SUA7, TAF14, TFG1, TFG2, TPK2, VAM6, YKE2, YTA7
